# FGFR2 (fibroblast growth factor receptor 2)

Organism: Homo sapiens
Source: KEA3, STRING.bind library
Content: physical partners from STRING

Interacting proteins (107):
SH3GL1, SH3GL2, SOS2, L1CAM, MAPK1, UBBP4, SH3GLB2, FGF20, EPN2, SRC, ERBB2, SH3GL3, FGF22, GRAP2, ENTHD1, FGF5, EPS15, FGF1, YES1, GAB1, FGF13, DSTYK, FGF4, LRRK2, KL,
FGF18, SSH1, FGF19, ERBB4, FGF7, CBLC, SHC4, FGFR3, LCT, FGF2, EPN3, NRP1, RPS27A, ERBB3, MAPK11, NCK2, PDGFA, CRKL, NCAM1, FRK, NCK1, FGFR4, SHC1, FGF17, CD2AP,
MMP14, DOK4, LCTL, PIK3CA, PTK2, FGF16, FRS3, MAPK3, ANOS1, SH3GLB1, FGF8, PLCG1, VEGFC, PDGFRB, CBLB, SHC3, PLCG2, FGF6, FGF10, DOK2, EPN1, LRRK1, PDGFB, PTPRQ, SDC2,
DOK6, FRS2, KLB, DOK1, GRB2, FLRT3, NUDT6, FGF23, VEGFA, PAK4, DOK5, SDC3, EPS15L1, PTPN11, EGFR, FLRT2, SDC1, SHC2, SOS1, PTK2B, KAT6A, FGF9, CBL, UBC, UBB,
SH3KBP1, GRAPL, GRAP, SPRY2, PIK3R1, FGF3, FYN
